# Zinc fingers ZZ-type (ZZZ)

Organism: Homo sapiens
Source: HGNC gene groups

In molecular biology the ZZ-type zinc finger domain is a type of protein domain that was named because of its ability to bind two z inc ions. These domains contain 4-6 Cys residues that participate in zinc binding (plus additional Ser/His residues), including a Cys-X2-Cys motif found in other zinc finger domains. These zinc fingers are thought to be involved in protein-protein interactions. The structure of the ZZ domain shows that it belongs to the family of cross-brace zinc finger motifs that include the PHD, RING, and FYVE domains.

Members (19):
- CREBBP (CREB binding lysine acetyltransferase)
- DMD (dystrophin)
- DRP2 (dystrophin related protein 2)
- DTNA (dystrobrevin alpha)
- DTNB (dystrobrevin beta)
- DYTN (dystrotelin)
- EP300 (EP300 lysine acetyltransferase)
- HERC2 (HECT and RLD domain containing E3 ubiquitin protein ligase 2)
- KCMF1 (potassium channel modulatory factor 1)
- MIB1 (MIB E3 ubiquitin protein ligase 1)
- MIB2 (MIB E3 ubiquitin protein ligase 2)
- NBR1 (NBR1 autophagy cargo receptor)
- SQSTM1 (sequestosome 1)
- TADA2A (transcriptional adaptor 2A)
- TADA2B (transcriptional adaptor 2B)
- UTRN (utrophin)
- ZSWIM2 (zinc finger SWIM-type containing 2)
- ZZEF1 (zinc finger ZZ-type and EF-hand domain containing 1)
- ZZZ3 (zinc finger ZZ-type containing 3)

Identifier: HGNC group 91
Parent terms: subgroup of Zinc fingers
